Transcription factor: OTX1 (orthodenticle homeobox 1)
Species: Homo sapiens
Database: ChEA3 tissue library, circulatory
Content: genes co-expressed with the factor in samples of this tissue

Co-expressed genes (300):
C1QL4, LRRN4, LSR, PDZK1IP1, BRSK2, TERT, CSPG5, CCNO, NEUROG2, ARHGEF16, MNX1, H2AB3, KRT8, S100A2, PRSS22, FBXL16, GJB3, LARGE2, KCTD14, MANEAL, ADGRB1, CLPSL2, VSTM1, UGT2B7, PHF21B,
GALNT14, FBXO2, MT1JP, AP1M2, PDZD4, CD70, WFDC2, CAMSAP3, NBEAP3, TP73, MAPK8IP2, KIRREL2, USP43, KREMEN2, AC007325.4, C1QL1, RHEBL1, CITED4, HSD17B10, GAD1, ASPNAT, SPINT2, MAD2L2, RASGEF1C, UCN2,
LBX1, LRTM2, RARRES2P6, RAP1GAP, CDRT15P10, BAIAP2L1, HOXC13, NOTUM, KISS1R, CATSPERZ, ZBED10P, ZIC2, HMSD, CRYBG2, RTN4R, C19orf33, NMU, SFN, CAPSL, TINAG, NCOR1P1, FAM241B, RAB19, IRX2-DT, DDX27,
GSS, MATN4, TMEM52, GRB7, PKMYT1, MCIDAS, CNFN, H2AB2, RIPK4, PAX2, MT1E, INSM2, KIAA0319, LY6K, TRAIP, CDC42BPG, HES6, LHX1, ENO1, PKP3, RECQL4, UBE2S, FAHD2B, KHDC1L, ITPKA,
MYBL2, KRT32, NSUN5, KIF2C, CA10, DLL3, BEGAIN, KRT16, PADI1, RIMS3, PROC, CATSPERQ, TRIML1, NETO1, HOXD11, PLP2, IL22RA1, HENMT1, SYNGR3, ZBED2, NELFCD, RBM11, APOBEC3B, DLX1, TMEM191B,
CDT1, ENTPD2, SLC48A1, SEPTIN14P12, SLCO4A1, B4GALNT1, DMKN, STRA13, NUDT1, PLEKHG4B, E2F1, TUBB8B, OVOL2, PQBP1, FAM81A, COL26A1, OR2B6, CHMP1A, MST1R, BCL2L12, TRIM7, CDK5R2, DBNDD2, KRT18, ZNF593,
CLDN9, SYP, RBFA, DRC10, GREP1, CYP4F29P, CCNE1, GPR3, PPFIA3, S100A6, ADRM1, DUSP9, RIPPLY2, UBE2C, GPRIN1, CYC1, TIMM17B, FAM43B, RPS6KA1, RP1-34B20.4, TOMM40, EVPL, CLPTM1L, TNNT1, CFAP144,
PRR5-ARHGAP8, RP11-392E22.9, ACTR5, F8A1, CTSV, GPRC5D, HUS1B, SACK1B, HKDC1, EEF1A2, RP11-149F8.3, AHCY, HSPBP1, MAP7, WWC1, PRKCZ, NCAPH2, RHOV, MT2A, ARHGEF5, FAM25A, TIGD3, SERPINA6, CTNNBL1, RP4-800M22.1,
HMGB2P1, RPL8, CLDN1, GRIN2C, ACOT1, GALR2, WDR62, RP11-109N23.6, SUV39H1, RP13-726E6.2, BOP1, CTAGE8, E2F2, SPDEF, NFS1, TK1, CORT, CFAP73, CIB2, KAAG1, DISP3, PFN1, MTG2, CDCA5, IFNLR1,
PDRG1, TGM4, AIFM1, DNAI1, HNF1B, KCNK7, PIMREG, AKR7A3, SNRPB, F12, RRP9, ADORA1, LA16C-60H5.7, RP11-501C14.7, ADISSP, IRX5, ACD, BRD9, NRG2, TUBB8, COCH, XK, AUNIP, PDF, SMIM45,
SLC35H1, MVD, ROPN1L, SACK1H, MT1XP1, PAFAH1B3, DNAAF3, ERI3, CDK5RAP1, EIF6, KRTAP2-4, SPATA33, LRRC61, FAM156B, DDR1, LAGE3, ADM5, SLC26A10P, SYT8, TRIP13, POU5F1, TGFA, ZNF602P, SPDYE17, SLC29A2,
IGFL1, HSD11B2, EGR4, ATAD3A, TMEM40, TUBB8P7, METTL1, KLHDC4, STK32C, GLTPD2, MISP, KRT83, TTC23L, RHOF, ABCC6P2, WRAP53, NMD3P1, UQCRC1, DKKL1, TTC9B, CELSR2, LAS1L, TMEM89, DHDH, CTD-2331H12.5
